# BMP2 human tf ARCHS4 coexpression

Organism: Homo sapiens
Source: Enrichr library ARCHS4 TFs Coexp
Set type: genes whose expression correlates most with the named gene across public RNA-seq samples
Resource: http://amp.pharm.mssm.edu/archs4

Genes (298):
ABCG2, AC013461.1, ACOX3, ACSL4, ADAMTS12, ADAMTS9, ADCY10, ADGRG7, ADM, AFP, AGL, AHCYL1, AL135787.1, ALPI, ALPK2, AMOTL1, AMOTL2, ANXA13, ANXA3, ANXA4, APLNR, APLP2, APOA1, APOA2, APOA4,
ARHGAP42, ARHGEF16, ARSL, ART5, ASS1, ATP1A1, AVPI1, B3GNT5, B4GALT1, B4GALT4, BACE2, BAMBI, BCAR3, BMPER, BPNT2, BSG, BTBD3, C11orf86, C3orf52, CALCR, CARD10, CCDC141, CCKBR, CCNYL1, CCT8P1,
CD55, CDCP1, CDH2, CDKN2B, CER1, CGN, CGNL1, CH507-42P11.8, CHRNA9, CLTRN, COL22A1, COL4A5, COL4A6, COL7A1, CPS1, CRB3, CRLS1, CTD-2561J22.2, CTNNA1, CTNNA3, CTNND1, CTSV, CYMP, CYP26A1, DACT2,
DAG1, DCPH1, DHRS3, DMD, DSC2, DSG2, DSP, ECEL1, EIF2S3, ENTREP1, EPAS1, EPHA2, ERBB4, EXT1, F11R, FERMT1, FERMT2, FGB, FGD6, FGF17, FGG, FLNB, FMO5, FNDC3B, FOLR1,
FOXF1, FOXQ1, FSCN1, FSHR, FST, FSTL3, FUCA2, FZD4, FZD5, FZD7, FZD8, GAGE12H, GALNT2, GATA4, GATA6, GJA1, GJA3, GLP2R, GNRH2, GPC4, GPX2, GRPR, GSC, HAS2, HAVCR1,
HEPH, HIGD1A, HNF4A, HRAS, HSP90B1, ID1, IDH1, INMT, IPO7, ITGAV, ITGB1, ITGB5, JCAD, KLF5, KTN1, LAMA1, LAMB1, LAPTM4A, LAPTM4B, LDHA, LEFTY1, LEFTY2, LGR4, LIFR, LINC03040,
LONRF3, LRIG3, LRRC8A, LRRN4, LTBP1, LY6K, MAFK, MAGEB17, MCC, MMP1, MMP15, MMP28, MOCOS, MYH6, MYO1B, MYO1C, MYO1E, MYOCD, NAALAD2, NEBL, NECTIN2, NLRP2B, NPPB, NPR1, NR2F6,
NRIP1, NUDT4, NXN, OSMR, OVCH2, P3H2, PABPC4L, PC, PCDH7, PCSK9, PCYOX1, PDE3A, PDHA1, PDK1, PDLIM1, PDLIM5, PGM3, PHLDB2, PIK3C2A, PKP2, PLA2G12B, PLN, PLOD2, PLSCR2, PPIC,
PRDX1, PRDX4, PRSS56, PRTG, PTGR1, PTPN13, PTPN21, PVR, PXDN, QRSL1P1, RAB17, RASIP1, RASL12, RCN1, RDX, RHOBTB3, RHOC, RHOV, RNF128, ROR2, RP11-113C12.4, RP11-415I12.2, RP11-758I14.3, RSPO3, RYR2,
S100A10, S100A13, S100A14, S100A16, SACK1G, SC5D, SDC4, SEC24A, SEMA3B, SEMA3E, SEPTIN10, SERINC5, SGK1, SH3D19, SH3PXD2A, SIK1, SIPA1L2, SLC16A6, SLC2A3, SLC38A2, SLC39A14, SLC39A2, SLC7A5, SLC8A1, SLCO2A1,
SMAD6, SMOC1, SNX33, SOX17, SOX8, SPTBN1, STEAP4, STT3B, SYAP1, TAFA4, TANC1, TAX1BP3, TBL1XR1, TBX3, TCEAL9, TCIM, TDRD7, TEAD1, TECRL, TEKTIP1, TFPI2, TGFB2, TJP1, TM4SF1, TMED7,
TMEM135, TMEM37, TMEM92, TNFRSF21, TRABD2B, TRIP10, UACA, UGT2B11, UNC93A, USH1C, VANGL1, VCAM1, VCAN, VTN, WASL, WDR72, WLS, WNT2, WWC2, XPO4, YAP1, ZIC3, ZNF571
